Organism: Drosophila melanogaster
Source: Gene Ontology annotations
Aspect: cellular component
Evidence codes: IBA biological aspect of ancestor; IDA direct assay; IEA electronic annotation

Genes annotated directly (4):
- dor (deep orange): located in, IDA PMID:28063257
- Pi3K59F (Phosphatidylinositol 3-kinase 59F): located in, IDA PMID:18474623
- Rab2 (Rab2): located in, IDA PMID:28063257; IDA PMID:28483915; IEA
- Syx17 (Syntaxin 17): is active in, IBA | located in, IDA PMID:23671310; IDA PMID:28063257

Genes annotated directly: located in, IEA (4):
- Rab7 (Rab7)
- Rab30 (Rab30)
- Rab3-GAP (Rab3 GTPase activating protein)
- ema (endosomal maturation defective)

Genes annotated directly: is active in, IBA (5):
- Atg12 (Autophagy-related 12)
- Atg16 (Autophagy-related 16)
- Atg8a (Autophagy-related 8a)
- Atg8b (Autophagy-related 8b)
- Ykt6 (YKT6 v-SNARE)

GO term: autophagosome membrane
The lipid bilayer surrounding an autophagosome, a double-membrane-bounded vesicle in which endogenous cellular material is sequestered.
Identifier: GO:0000421
Synonyms: autophagic vacuole membrane
Parent terms: is a vacuolar membrane; part of autophagosome
